Organism: Mus musculus
Source: miEAA, GO Annotations indirect mature

microRNAs (5):
mmu-miR-202-3p mmu-miR-3097-3p mmu-miR-329-3p mmu-miR-362-3p mmu-miR-717

microRNA set: positive regulation of dendritic cell antigen processing and presentation (GO:0002606)
